Organism: Rattus norvegicus
Source: Gene Ontology annotations
Aspect: biological process
Evidence codes: IDA direct assay; IEA electronic annotation; IMP mutant phenotype; ISO sequence orthology; ISS sequence or structural similarity

Genes annotated directly (25):
- Abl1 (ABL proto-oncogene 1, non-receptor tyrosine kinase): involved in, IMP PMID:19846571
- Ager (advanced glycosylation end product-specific receptor): involved in, IMP PMID:23053478
- Agt (angiotensinogen): involved in, IDA PMID:8348686
- Anxa2 (annexin A2): involved in, IMP PMID:19193640
- Btc (betacellulin): involved in, IDA PMID:15862140
- Ccna2 (cyclin A2): involved in, IMP PMID:15737994
- Cdc6 (cell division cycle 6): involved in, IDA PMID:22223646
- Egf (epidermal growth factor): involved in, IDA PMID:3093142
- Ereg (epiregulin): involved in, ISS; IEA; ISO
- Gas6 (growth arrest specific 6): acts upstream of or within, ISO | involved in, ISS; ISO
- Grk2 (G protein-coupled receptor kinase 2): involved in, IMP PMID:27862165
- Kng2 (kininogen 2): involved in, IDA PMID:15664626
- Mir223 (microRNA 223): involved in, IMP PMID:29689569
- Mir433 (microRNA 433): involved in, IDA PMID:27698941
- Myc (MYC proto-oncogene, bHLH transcription factor): involved in, IMP PMID:22842522; ISS; ISO
- Pdgfd (platelet derived growth factor D): involved in, IDA PMID:21866094
- Pdgfrb (platelet derived growth factor receptor beta): involved in, IMP PMID:18466260
- Prkdc (protein kinase, DNA-activated, catalytic subunit): involved in, IMP PMID:22981234
- Ptprz1 (protein tyrosine phosphatase, receptor type Z1): involved in, IDA PMID:9705269
- Rasa1 (RAS p21 protein activator 1): involved in, IMP PMID:7588705
- Rasgrf1 (RAS protein-specific guanine nucleotide-releasing factor 1): involved in, IMP PMID:15798216
- Rps3a (ribosomal protein S3a): involved in, IMP PMID:8877097
- Serpine1 (serpin family E member 1): involved in, IMP PMID:22659625
- Uts2 (urotensin 2): involved in, IDA PMID:17184580
- Uts2r (urotensin 2 receptor): involved in, IMP PMID:16919371

Genes annotated directly: acts upstream of or within, ISO (22):
Fndc3b Nras Wapl Rnaseh2b Jun Sphk1 Ngfr Zmiz1 Fbrs Fgf10 Lig4 Xrcc4 Ccnb1 Fosl2 Tgfb1 Fntb Ctc1 Kmt2c Itgb3 Tgif1 Cripto Esr1

Genes annotated directly: involved in, IEA; ISO (6):
- Cdk6 (cyclin-dependent kinase 6)
- E2f1 (E2F transcription factor 1)
- Ddr2 (discoidin domain receptor tyrosine kinase 2)
- Pml (PML nuclear body scaffold)
- Dhx9 (DExH-box helicase 9)
- Sirt6 (sirtuin 6)

Genes annotated directly: involved in, ISO (15):
Asz1, Bmi1, Cd74, Cdk4, Cdkn1a, Egfr, Fbln1, Fn1, Igf1, Mif, Pdgfc, Pla2g1b, Wnt1, Wnt2, Wnt5a

Genes annotated directly: involved in, ISS; ISO (4):
Pdgfra Pdgfa Aqp1 Pdgfb

Shown not to apply (1):
- Flt1 (Fms related receptor tyrosine kinase 1): involved in, IDA PMID:17651752

Further genes annotated to more specific terms (4):
- Dicer1 (dicer 1 ribonuclease III)
- Il13 (interleukin 13)
- Mrtfa (myocardin related transcription factor A)
- Myb (MYB proto-oncogene, transcription factor)

GO term: positive regulation of fibroblast proliferation
Any process that activates or increases the frequency, rate or extent of multiplication or reproduction of fibroblast cells.
Identifier: GO:0048146
Synonyms: up regulation of fibroblast proliferation; up-regulation of fibroblast proliferation; upregulation of fibroblast proliferation
Parent terms: is a positive regulation of cell population proliferation; is a regulation of fibroblast proliferation
Regulates: positively regulates fibroblast proliferation
Child terms with annotated genes: positive regulation of hepatic stellate cell proliferation (5); positive regulation of pancreatic stellate cell proliferation (1)
